# pyridoxine deficiency anemia

Organism: Caenorhabditis elegans
Source: Alliance of Genome Resources disease annotations
Evidence codes: IEA electronic annotation

A nutritional deficiency disease that is characterized by normocytic anemia associated with deficiency of pyridoxine (vitamin B6), and has material basis in decreased intake, malabsorption, increased clearance or breakdown, and certain medications (eg isoniazid).

Associated genes (1):
- ahcy-1 (Adenosylhomocysteinase): implicated via orthology, IEA based on Ahcy (Rno)

Identifier: DOID:8455
Synonyms: pyridoxine deficiency; vitamin B6 deficiencies; vitamin B6 deficiency; vitamin B6 deficiency syndrome
Parent terms: is a anemia; is a Vitamin B Deficiency
